# larval serotonergic SE1 neuron

Organism: Drosophila melanogaster
Source: Alliance of Genome Resources curated wild-type expression

Larval serotonergic SE neuron whose cell body is located in the mandibular segment. There are two cells in this cluster.

Genes expressed here (1):
- SerT (Serotonin transporter): (third instar larval stage, immunohistochemistry) PMID:21314480; (third instar larval stage, RNA in situ) PMID:21314480

Identifier: FBbt:00110948
Parent terms: is a serotonergic SE1 neuron; is a larval serotonergic SE neuron
